Macaca hecki: curated Gene Ontology annotations
Source: UniProt-GOA
Evidence codes: ISS sequence or structural similarity

melanin biosynthetic process (biological process, GO:0042438)
- ASIP (Agouti-signaling protein): involved in, ISS

negative regulation of adenylate cyclase-activating G protein-coupled receptor signaling pathway (biological process, GO:0106072)
- ASIP: involved in, ISS

extracellular region (cellular component, GO:0005576)
- ASIP: located in, ISS

mitochondrial inner membrane (cellular component, GO:0005743)
- MT-ND4L (NADH-ubiquinone oxidoreductase chain 4L): located in, ISS

respiratory chain complex I (cellular component, GO:0045271)
- MT-ND4L: part of, ISS

NADH dehydrogenase (ubiquinone) activity (molecular function, GO:0008137)
- MT-ND4L: enables, ISS

receptor antagonist activity (molecular function, GO:0048019)
- ASIP: enables, ISS

type 1 melanocortin receptor binding (molecular function, GO:0070996)
- ASIP: enables, ISS
